Organism: Mus musculus
Source: Gene Ontology annotations
Aspect: biological process
Evidence codes: IDA direct assay

Genes annotated directly (1):
- Cxcl13 (C-X-C motif chemokine ligand 13): involved in, IDA PMID:15972452

GO term: B cell chemotaxis across high endothelial venule
The movement of a B cell to cross a high endothelial venule in response to an external stimulus.
Identifier: GO:0035769
Synonyms: B-cell chemotaxis across high endothelial venule
Parent terms: is a lymphocyte chemotaxis across high endothelial venule; is a B cell chemotaxis
